NCI-H727
Homo sapiens, Harmonizome dataset Klijn et al., Nat. Biotechnol., 2015 Cell Line Gene Expression Profiles

disease: carcinoid (Cell Line Ontology, CLO_0008111)

Set type: cell line
Association: gene-cell line associations by differential expression of gene across cell lines
Measurement: gene expression by RNA-seq

High expression (1058):
ZNF321P, MTCH2, SCG2, LOC100128979, ATE1, MPZL3, MAP4K3, VAC14-AS1, ZNF816-ZNF321P, AKAP7, TMEM263, SACK1E, NAA25, LCOR, PIGA, MTERF2, ARID3A, PSMC3, DDX3X, GANAB, PARPBP, RPS6KA3, P2RX6, SMIM7, ZNF888,
PTPRN, ZNF506, WASHC4, SLC39A5, ATG13, SCOC, ROM1, BKGD, ZFP91, VIL1, ARCN1, ZNF91, ZNF254, STIM2, HTATIP2, VEZT, BACE1, FLVCR1, USP14, TMEM141, PRSS36, TMEM144, DENR, CPE, TIRAP,
PSMD11, PSMD14, RIBC1, ZFP91-CNTF, CNOT11, SNX19, UBXN4, MADD, CMTR2, SPOPL, CUL5, ECT2, CCDC183, BACE1-AS, ELAPOR2, UBE2D2, NHLRC2, ARL2, SKIL, CPD, RPH3AL, ANKHD1, RFK, ZNF432, TMEM135,
ZNF92, MARK2, CHEK1, ANKHD1-EIF4EBP3, SMCO4, NABP2, RAP2A, SLC35D1, NR2F6, LOC100507217, CDHR2, ATP2C2, C12orf75, FSD1L, LRP5, MAP3K2, PTS, CCDC159, PELI2, ZNF468, ZNF702P, ATP2A3, POLR3B, EPB41L4B, SC5D,
ATP2A2, ZNF100, ZNF408, RNASE4, ARHGAP5-AS1, PDE8A, UFD1, IPO5P1, APIP, TMX2, TMEM260, SYT2, ADD3-AS1, USP15, GLYCTK, ZNF564, FADS1, HACD3, CSTPP1, PAFAH1B2, CLINT1, LGR4, PGM2L1, UPF1, TBC1D15,
UNC13A, CYP1A1, SRA1, BLTP3B, COPB1, TMPO, FMO5, SRSF8, NHS, PMCH, PLS1, AASDHPPT, PPCS, ZNF615, DOCK6, CNTF, TMX2-CTNND1, LOC145837, NFU1, CTNND1, TMEM41B, GFPT1, EDEM3, CCDC183-AS1, PHEX,
REX1BD, INPP1, GUSB, SCFD1, DDRGK1, ARL2-SNX15, MRPS35, SDCBP2, GNRH2, MAT2A, HNRNPUL2-BSCL2, TRNP1, HIGD1A, KLHL3, GOLGA7B, PLEKHA1, HSD17B12, STYXL1, KDM5C, MDK, CREBZF, ADD3, ZNF440, MOB4, KLF3,
STARD10, GLIPR1L1, RDH11, CEP295, SBDSP1, MAP2K6, XIAP, BBS10, ZNF253, PAK1, ACER3, ANG, DPAGT1, FZD5, FDX1, MAPK8IP1, THOC2, DCLRE1A, FABP5, ARL5B, TMEM17, RAB3B, RGL3, RIMKLA, LSM4,
KMT5B, ZNF678, NARS2, RAB30, RDX, AMN, RAPGEF4, SNORA18, EHBP1, ZNF681, C11ORF48, PTGES3, DUSP6, RBM27, TPM3P9, DLL4, DNM1L, PSD3, RAB12, BICDL1, TLCD4, ARMCX5, C2CD2L, PSMA1, TMEM205,
SMC1A, CAND1, FBXO21, MCTS1, TMEM59, IPO8, JAG1, RANBP2, MIA3, SORL1, NRG4, STT3A, UBR3, PSMC2, VPS29, RAD23A, CALM1, SMPDL3A, PKIB, HNRNPUL2, SLC36A4, HLCS, HDGFL3, PRKAB2, C5,
STX3, FRK, EFCAB11, KAZALD1, KHNYN, TPSG1, TMBIM4, STXBP5, DICER1, YIPF5, BIN1, APLP2, DLAT, VKORC1L1, PI4K2B, ZNF93, TMEM65, POLA2, NUP160, STAMBP, ZFAND6, PRODH, GRK5, ZNF85, YAE1,
STX1A, ZNF813, ZNF799, PARD6G-AS1, LPIN1, LIPT2, MRE11, ACAT1, TBL2, USP3, FAM174B, PDZK1, OFD1, MMADHC, CPSF7, ETFRF1, ZMPSTE24, VGF, MRPL42, GLTPD2, ANKRD49, RBM41, TRAF5, CIMAP2, ASPH,
AKIRIN1, TCERG1, VPS54, ACSL3, LRP11, STS, SERINC3, ZNF816, TRIM44, ACP2, ZNF136, RHOU, ZDHHC20, SNRPA1, ZNF675, LNPK, ARSD, FAM111A, NUDT22, SLC67A1, ADI1, LYPLA2, NEDD1, ZNF430, SOS1,
GOSR1, ALG8, LOC728730, ARHGEF12, ATE1OSP, HMBS, MGAT4A, GLRX3, AP1AR, MLLT11, CASP9, LIN7C, CATSPER1, TPRKB, CCDC91, ERV3-1, SNHG1, YIF1A, LINC00482, MVB12A, KRAS, ANKEF1, ATP5IF1, MIA2, RBBP7,
TCN2, SLC25A3, OLA1, TLE5, CTPS2, SYNE1, MTMR11, USE1, PTGR2, SLC12A2, VTN, KDM6A, GPR157, IFRD1, PPTC7, SPEN, MON2, FOXJ3, IMMT, MKLN1, RAB11A, INTS4, HARBI1, NR3C1, ZNF726,
PLCB1, ADIPOR2, CST3, HMGB3, CIDEC, GPR35, PDE4C, CD99, TXNDC9, SLC26A1, EML4, EPHA4, DIABLO, ZWILCH, CCDC186, ZNF823, ASRGL1, KIF3B, SIDT1, MED17, AMN1, CRY2, SFR1, CARNMT1, TMEM45B,
DAGLA, CYP3A5, OSBP, ENPP1, BSCL2, NR1H3, CACNA1H, FBXO42, PPP2R1B, ZNF761, ITGA1, DPP3, ARHGAP32, TTC3, TMED2, DDX11, DNAJC16, USP47, TPD52, NPC1L1, GDAP1, KLB, MCM8, OTULINL, SLC4A11,
YIPF4, TBK1, LCK, FOXRED1, SPRY1, BMS1P20, ZNF493, PPM1B, RAG1, CENPV, ID2, GPER1, CA9, RBM7, APPL2, DGAT2, ALKBH3, KIAA0232, IQGAP1, ASL, LOC100287896, SP140L, ADGRG1, RAB30-DT, SLC43A2,
N4BP2, KALRN, PPP6R3, LOC100132215, ETV1, ATP2B1, KXD1, FA2H, DMTN, SCYL2, PWWP2A, SMCHD1, TTC31, RIPOR3, RNF14, NPAT, ZNF714, PLD1, TMEM198, SOAT2, TOP6BL, TTC13, ZNF708, TMEM169, ZNF443,
ZNF14, NDC1, CEP126, MAP7, MED8, SELENOP, LOC100506860, SLK, AMMECR1, SH3BGRL2, GGCX, TAF1D, MPL, SPATS2L, GCFC2, SEC23B, CKAP5, SGK2, C19orf44, GAREM1, AKAP8, VPS51, LNX1, AKAP6, HNRNPR,
CGN, UNC50, STAG2, GINS1, AHR, DDI2, IREB2, NAPB, SYT7, PATL1, MKKS, CHRNB2, CCDC152, FER1L4, CLCN4, ARIH1, TMEM182, SEMA4B, NSMCE4A, AKR7A3, PTPRE, SCP2, DGCR6, CRNKL1, PPP1R12A,
SUCO, CRCP, SLC25A25-AS1, PDXDC1, TRIT1, PKM, SDHAF2, GAS2L3, KIF26B, DEPTOR, STOML1, RRM2, ZNF616, TMEM181, ITPRID2, STX2, LRP5L, GCC2, CPLX1, PRMT3, TM7SF3, ARRDC4, SIK2, DNAJC22, PKD1L1,
TPRN, SELENOS, PRR5L, KAT5, S100A4, FGD4, NOP58, USP3-AS1, TIMP1, ALG13, GAPDH, RND1, SLC25A24, HDAC1, RBM47, LYG1, IMMP1L, RAB6A, PDHX, HNF1A, HGD, ITFG1, FKBP2, TIPIN, ATG4D,
MRPL48, TLCD4-RWDD3, ME1, MAPK1, KNTC1, CCDC148, TMEM33, TLDC2, TMC7, DCDC2B, CHD1L, XKR9, PPP3CA, CHERP, CAPN5, ORC4, CHORDC1, ANTKMT, CLPB, ZNF28, LPGAT1, ZFX, TMEM126A, ONECUT2, RAB37,
ARL1, SPTB, WIZ, FNIP2, SERPINF2, DPP8, SLC29A3, RNASEH2A, PSMA4, TMEM62, TMEM170A, ZNF738, MXD1, NXPE3, FKBP1A-SDCBP2, TBC1D8, TMEM167A, RAMAC, KIF21A, PTPMT1, SDSL, ALG9, RCOR2, UBASH3B, KLHDC2,
MAPRE1, USP7, DDC, HSPA9, FYRD1, GNG4, FRMD3, TIGD4, ZNF44, TDRD7, SPA17, VWA5B2, CXXC5, HOOK2, CYP20A1, SNORA25, MYL12A, BCAN, DSTN, SLC16A13, PDE3B, RTKN, PRDX2, UTP6, CPLANE2,
ORMDL2, SPATA7, PAGR1, PGLS, DYNLT3, MANEAL, DNASE1, USP24, TMOD1, LAMA3, PSME4, SRPRA, TUBA4A, DYRK2, PSMD1, CRYZ, ATP6V0E2-AS1, RAB2A, ANKRD36B, FNBP4, ANKRA2, ZNF320, ATP9A, ATG9A, SFXN5,
ZNF431, OCIAD2, KIFAP3, LIMCH1, COX5A, FARSB, THAP10, PER2, CCS, MRPL19, KBTBD4, ARHGEF39, MPP1, PDE5A, IK, MTHFS, TPCN1, RELL2, CRTC1, SEMA3A, UBL4A, CD46, ID2-AS1, NDUFC2-KCTD14, ABHD18,
GALE, LOC391322, RSKR, GNL3L, SIPA1L3, DNAH1, UQCRFS1, ABCC2, USP37, AKR7L, CMTM4, RUNDC3A, NPTN, NSUN6, CELF3, MED14, GBP2, PPP1CB, ZNF664, ZNF664-FAM101A, ZNF600, MIR1304, MIAT, GLRX, PSMC6, ADGRV1,
TOP1, ZDHHC17, LEMD3, RNASEH2C, MAGIX, DMXL2, XRRA1, ZNF721, RPSA2, NCR3LG1, ZNF841, EYS, TSPAN3, DCAF17, PPFIBP2, ZDHHC5, PSMA3, CEP57, RAB3D, VPS26C, PPP3R1, SLC25A25, DUSP4, NTN4, ASTN2,
MTCL1, RCAN3, SNORD5, HSD17B11, EIF5, PAQR8, WEE1, ST20-MTHFS, UBE4A, COX8A, MSRB1, SPOCK2, SSRP1, SPPL2B, XRCC5, CEP290, ZNF680, TMEM126B, GPR153, SPATA17, BSN, GOLM1, ATP5MG, WFIKKN1, ZNF107,
MAP2K1, NAA40, LINC-PINT, ARL5A, BTBD3, NDUFC2, RPL7L1, SYAP1, SLC67A1-AS, OCEL1, TPK1, KLC4, APBB3, DHX15, FGFR1OP2, VBP1, RLIG1, MAP2K4, SERPINI1, SLC16A8, TMEM151A, LYPLAL1, MEF2A, LOC100506282, THUMPD2,
EFNA2, CAMSAP3, TCP11L2, LYPLA1, SNORD31, SNRNP200, USP18, ABHD17C, SETD1B, UBA1, FAM199X, TTC39C, SNORD22, STXBP5L, HES6, RNF149, SINHCAF, SNORD49B, GNPNAT1, SEC61G, SLC10A7, RAB21, CRIPT, NR2C1, SPSB2,
SYP, DSTNP2, ACVR1C, CELF1, THAP12, FOXP1, ARFGAP2, MARCHF7, PURA, NCAPG, IGF1R, ZNF117, PPP1R36, AAGAB, UVRAG, DGUOK, GALNT7, ALPK3, RAB8A, SUZ12, LARS1, MEGF11, C17orf75, TTC21B, ZNF700,
UNC79, KLC2, EPS8, ZNF684, SLC25A40, HYLS1, TMEM138, DERA, LDLR, SCARB2, GMPPB, CELA2B, EIF2AK2, B4GALNT1, LINC00667, STAG3L4, ATAD5, MBP, TECTA, FHIP1B, PCNX2, SCAMP5, OAT, DISP2, MAP7D2,
TMEM245, CCNT2, NCAPD3, XRCC4, CERS2, AACS, NIPAL3, TACC2, RSF1, CALM2, VPS37C, DHPS, DENND4A, FADS2, SPRED1, MRPL15, TXNDC16, SNORA8, HARS2, PHF20L1, ZNF836, RAB17, TTC32, ZNF763, ARHGAP5,
ZNF273, ZNF765, JRKL, LDLRAD1, CALML4, CHUK, DNAJC12, TBCEL, FPGT, RIF1, PTGES2, STK38L, ZDHHC13, AUH, C2orf72, RPL11, ZNF69, TMEM179B, STK35, USP9X, FAM24B-CUZD1, EEA1, ACOT11, SLCO3A1, CHD9,
HNRNPLL, C2orf15, RNF224, SF1, MVK, POLR2C, EIF4G2, SLC39A9, LOC286437, FANCL, ACTR1B, CBFA2T2, MMAB, IDNK, SLC38A6, CBX5, PDE2A, FANCF, NRGN, PGPEP1, OCIAD1, DPYSL3, HUS1, CEP164, FGF7P3,
SMOX, CDC23, MTMR2, VRK1, SNORD95, STXBP5-AS1, ZNF791, RNF103, S100A6, C1orf220, PTPN4, BCL9, VPS13A, CWC15, SLC19A2, ARMC6, ISG20, FERMT1, C11orf71, TASP1, LRIG3, POLD4, MCF2L, DNASE1L2, CGNL1,
FBXO25, SPTBN1, MRPL40, RANBP1, YWHAB, MYBPC3, PCSK6, GADD45GIP1, TMPO-AS1, MATR3, JAKMIP3, ATP9B, CEACAM1, ECHDC2, MOB1A, DOP1B, SYTL2, LIMS1, RAPSN, ZNF138, CABLES1, EEIG2, ABHD12, DCPH1, LOC654342,
PSD, SLC35F5, DDX6, CEP83, PIGP, NDFIP1, LARP1B, TBC1D19, ZW10, TRMT2B, HOOK1, SNORD18C, PIR, LTK, PIGO, CDC42BPG, ZNF563, PIR-FIGF, CYB5R4, EXOC6, INTS5, FAM241A, ZBED5, MATCAP2, CHRM4,
SRD5A3, RAP1GAP, S100A5, MORF4L2, STIP1, NFXL1, ACP6, CCT6A, VASH2, CAMK2N1, CRHR1, STPG1, TUT1, ZFPL1, DBF4, FTH1, DDB1, ABCD3, MIR4292, ELL2, EI24, SMUG1, GRAMD1C, TRPT1, SELENOI,
COL2A1, ARFGEF3, CCNG2, SIM2, NBPF1, MRPL30, MYO15B

Low expression (535):
DCAF7, DDX42, VCF1, APTX, MIR3064, TACO1, DDX5, CPSF4L, TLK2, METTL2A, GNA13, HELZ, HIPK1, DRC9, GTF2H4, SMARCC2, THOC3, FTSJ3, ABCF3, NPHP3-AS1, ZNF581, MTNAP1, MED24, TOPORS, MRPL36,
STRADA, CMTR1, CSDE1, RUBCN, TBC1D22B, TZMP1, BNIP2, PRPSAP1, NANOS1, SAP30BP, GTF2E1, SNAPC2, WDR53, POLR1HASP, DAGLB, NSUN4, POLG2, CFAP263, LOC646214, WASHC2C, SNORD51, EXOC3, SLC38A7, APRG1, LOC100505666,
SMAD5-AS1, ISY1-RAB43, RNF122, S100PBP, RILPL2, ZNF575, RAB7A, CCDC127, MAP3K3, ABI3BP, MRAP, TMEM44, UROD, MED13, COG1, RBMX2, ZACN, LOC648771, DAXX, DHX40, RBM26, LIN37, LOC100132272, CSNK2B, FKBPL,
KLC3, DMAC1, TBCD, MIR4315-2, TBC1D10A, SUFU, CAND2, UBQLN4, ISY1, PPP1R9B, C21orf91-OT1, NMNAT1, CHIC1, HIGD2A, ERF, PHF13, SMG8, GCAT, H2AC17, PLEKHM1P1, AMZ2, PSMC5, PAF1, SIAH2, BLOC1S3,
RNF216, LOC283788, LOC100506562, WDR70, MIR922, BCORL1, XYLT2, ZCWPW1, FAHD2B, NUDT6, MRPS22, ERCC2, SF3B5, LOC100507546, EXOC7, TMEM217, VGLL4, VPS8, BDH2, TPRA1, NUMBL, LRRC47, ERCC1, INTS2, CCDC7,
EFNA4, SNX8, LOC100506379, MRPS7, TMEM106A, EEFSEC, LINC00910, DDX41, TRAPPC3, FOXD2-AS1, FOXN3, HAUS5, MARK4, OXLD1, NDUFB6, TAF15, AP2S1, C3orf49, EIF4A3, URB1, IRAG1, IGBP1, CASTOR1, RMRP, CEP95,
RAB43, RUMY1, TFAP2E, LLGL1, RAB29, MGC16275, PSMG3, TRIM33, IMPDH1, C6orf89, ARSG, PARGP1, CLDN20, PMS2, SLC25A41, KPNA2, WIPI2, RPUSD2, SPACA9, NOL11, RANBP6, TSPOAP1-AS1, ZNF778, LOC100287015, RARA,
ZBTB9, SNIP1, TULP4, CERS5, PIK3R4, MIR939, HEATR6, SNX12, SAMD14, LOC100507002, FRS3, BRD10, LOC100506713, TSPAN10, SNU13, SLC26A4, GCGR, LOC100507306, GOLGA3, CDKL3, DNASE2, ORMDL3, HSD17B1, ZNF217, INPP5B,
FZD2, SLF2, PIGV, DPH3P1, BRAT1, CAMSAP1, CBY3, TAF3, PDCD6, TMEM94, RPAP1, RIMOC1, H4C3, PCAT6, PEX14, ATP6V1G2, FLT3LG, SLC41A1, ATP5PD, MRPL27, CHST12, STK38, FGF2, EGLN2, AKT2,
PPARD, ENTREP3, DHX8, RRP7A, MIR630, INTS6L, EIF2B5, ACSF2, SHQ1, STRIP1, LOC728024, EHHADH-AS1, FAM220A, TEX2, FOXN3-AS1, MORN3, CHAD, SUPT4H1, DUS2, TTLL1, KCTD15, TCAF2, BPTF, CHADL, RNF220,
GATB, LRCH3, FBH1, ST6GALNAC2, PIP4K2B, AP2M1, EHMT2, MCCC1, DENND2C, BCAS2, NPIPB11, CIC, SUPT5H, MAD1L1, H2BC17, CPTP, CUTA, DCAF6, CAPN11, ALDH8A1, RN7SK, DNAJC13, ACSL1, INTS15, HSP90AB2P,
H2BC15, DNAJC21, MXI1, LIPE, MTF1, MAP6D1, SLC19A1, ZNF526, RFT1, VAT1, KCTD2, LOC401052, ZDHHC18, RWDD2B, TMLHE, MRPL58, GNPTG, LOC100506321, CKMT2-AS1, LDB1, WDR46, C2, GPANK1, RBAKDN, FAAP100,
ZNF132, TPGS2, SEPTIN6, CBX7, NPR1, CFP, NOTCH2NLA, PPP1R8, DHX58, NIM1K, LOC400927, ZFYVE1, BBOF1, ASIC1, APOL4, MRPS21, ADPRS, FOXD2, FOXK2, OTUD5, SLC16A1-AS1, TIMM50, TRIM32, TOMM6, MAP4,
DCAF4L1, ELAVL1, TRAK2, CUEDC2, PPP5D1P, GJA9-MYCBP, ZNF280C, AHRR, ATG7, MRM2, PRICKLE4, ZNF558, RNY5, POLR2F, MIR4754, HAUS6, AMZ2P1, BCKDK, SNORA65, SNRPD2, EIF2D, MIR4461, PMS2CL, SLC25A28, NME2,
WIPF2, POLR1G, BECN1, DYRK4, SMARCD2, PRMT2, NFIC, MALSU1, MIR635, USP32, B4GALT2, STARD3, SVIP, MOB3C, NEXN-AS1, CBY1, BRD3OS, KIAA2013, HMG20B, RPP30, TAMM41, YEATS2, HPS6, LINC00115, BYSL,
ITGB2, MYCBP, SIKE1, PKN3, EHHADH, RAB4B-EGLN2, PUS10, NTPCR, NUP214, HMGN2P46, RPS15AP10, AGTRAP, TRIM16L, ACAD9, FAM53B, NCK1, LOC100507487, METTL13, C19orf47, RPL29, GAR1, PCOLCE-AS1, CCDC71L, TNK2, NCDN,
C8orf58, GABPB2, SIX5, POLR2H, SLC9A5, H2AC13, COA3, FMO4, ZNF584, SMIM29, FBXL18, NR1H2, RNF111, DROSHA, KANSL1-AS1, MTMR4, THAP3, GSK3A, NBPF10, PPARGC1B, RAD54L, ANGPT2, HLA-J, NPB, RTF1,
FAM156A, ARF3, CCZ1, PSMD12, UHRF2, ELK1, ITPR2, KANSL2, ATP5F1EP2, LY6E, NUP85, MICB, LINC00999, LOC100506544, ADH5, ZSWIM8, EXOC3-AS1, RPS16, SDHA, ZSWIM8-AS1, FAM78A, PIK3CD, WIPI1, CFAP53, LOC100128105,
SOWAHD, PGS1, SYMPK, RRAGA, PARL, RBAK-RBAKDN, LMLN, ZNF574, DNAAF5, C20orf96, FYTTD1, TNK2-AS1, ZNF34, ACLY, COMMD6, MIR4737, DLG1-AS1, NME1-NME2, GANC, MAPKAPK2, LOC100287290, CD47, MRPS12, LOC100506548, GPATCH3,
NOP16, ZFYVE26, NR1I3, SDHAF3, AANAT, ATP11C, CASC3, SRP68, TAF11, LOC285819, LASP1NB, TOMM40L, LAMTOR2, COMMD1, SEMA3F-AS1, CIDEB, MTMR12, GARNL3, SHISAL2B, LOC642361, SMURF2, MIR1226, WBP2, TFIP11, H3-5,
BBS12, SPHK1, UBE2L6, NFKBIB, TSPO, NAGPA, H3C10, DBIL5P, HMGN5, GNG7, SLC16A6, ALX3, FBXO24, SFT2D1, DHX16, GNL1, APPBP2, RAC3, NOP10, NYAP1, ZCCHC24, CHCHD6, NBR2, NOTCH4, MICA,
MKS1, RGS10, CPED1, LINC01128, FEZ1, BIRC5, DVL3, ZNF252P-AS1, LINC00921, URB1-DT
